Organism: Homo sapiens
Source: Harmonizome dataset COMPARTMENTS Curated Protein Localization Evidence Scores
Set type: cellular component
Association: protein-cellular component associations by integrating evidence from manual literature curation
Measurement: association by literature curation

Genes (94):
- DDX4 (DEAD-box helicase 4)
- TDRKH (tudor and KH domain containing)
- EIF4E (eukaryotic translation initiation factor 4E)
- TDRD5 (tudor domain containing 5)
- PIWIL2 (piwi like RNA-mediated gene silencing 2)
- DDX6 (DEAD-box helicase 6)
- LSM14A (LSM14A mRNA processing body assembly factor)
- LIN28A (lin-28 RNA binding posttranscriptional regulator A)
- MAEL (maelstrom spermatogenic transposon silencer)
- TDRD1 (tudor domain containing 1)
- CAPRIN1 (cell cycle associated protein 1)
- NANOS3 (nanos C2HC-type zinc finger 3)
- TDRD9 (tudor domain containing 9)
- PIWIL4 (piwi like RNA-mediated gene silencing 4)
- PIWIL1 (piwi like RNA-mediated gene silencing 1)
- ASZ1 (ankyrin repeat, SAM and basic leucine zipper domain containing 1)
- TDRD7 (tudor domain containing 7)
- TDRD6 (tudor domain containing 6)
- RC3H1 (ring finger and CCCH-type domains 1)
- PABPC1 (poly(A) binding protein cytoplasmic 1)
- PAN2 (poly(A) specific ribonuclease subunit PAN2)
- WTIP (WT1 interacting protein)
- ATXN2 (ataxin 2)
- SQSTM1 (sequestosome 1)
- RBM4 (RNA binding motif protein 4)
- APOBEC3F (apolipoprotein B mRNA editing enzyme catalytic subunit 3F)
- TIA1 (TIA1 cytotoxic granule associated RNA binding protein)
- BTBD1 (BTB domain containing 1)
- APOBEC3G (apolipoprotein B mRNA editing enzyme catalytic subunit 3G)
- MOV10 (Mov10 RNA helicase)
- PABPC4 (poly(A) binding protein cytoplasmic 4)
- CNOT1 (CCR4-NOT transcription complex subunit 1)
- BTBD2 (BTB domain containing 2)
- DDX3X (DEAD-box helicase 3 X-linked)
- TOP1 (DNA topoisomerase I)
- APOBEC3H (apolipoprotein B mRNA editing enzyme catalytic subunit 3H)
- DIS3L2 (DIS3 like 3'-5' exoribonuclease 2)
- APOBEC3D (apolipoprotein B mRNA editing enzyme catalytic subunit 3D)
- MBNL1 (muscleblind like splicing regulator 1)
- AJUBA (ajuba LIM protein)
- ATXN2L (ataxin 2 like)
- PNRC2 (proline rich nuclear receptor coactivator 2)
- ZNF66 (zinc finger protein 66)
- TNRC6A (trinucleotide repeat containing adaptor 6A)
- AGO2 (argonaute RISC catalytic component 2)
- TRIM21 (tripartite motif containing 21)
- YTHDF2 (YTH N6-methyladenosine RNA binding protein F2)
- IGF2BP1 (insulin like growth factor 2 mRNA binding protein 1)
- ZFP36 (ZFP36 zinc finger CCCH-type)
- UPF1 (UPF1 RNA helicase and ATPase)
- PATL1 (PAT1 homolog 1, processing body mRNA decay factor)
- DDX1 (DEAD-box helicase 1)
- DCP1A (decapping mRNA 1A)
- LIMD1 (LIM domain containing 1)
- LARP4B (La ribonucleoprotein 4B)
- EDC4 (enhancer of mRNA decapping 4)
- TRIM5 (tripartite motif containing 5)
- YBX1 (Y-box binding protein 1)
- DCP2 (decapping mRNA 2)
- CNOT3 (CCR4-NOT transcription complex subunit 3)
- GRB7 (growth factor receptor bound protein 7)
- CLOCK (clock circadian regulator)
- TIAL1 (TIA1 cytotoxic granule associated RNA binding protein like 1)
- DDX25 (DEAD-box helicase 25)
- CNOT7 (CCR4-NOT transcription complex subunit 7)
- BMAL1 (basic helix-loop-helix ARNT like 1)
- CARHSP1 (calcium regulated heat stable protein 1)
- PUM2 (pumilio RNA binding family member 2)
- TRIM71 (tripartite motif containing 71)
- CIRBP (cold inducible RNA binding protein)
- OGFOD1 (2-oxoglutarate and iron dependent oxygenase domain containing 1)
- PSMC3 (proteasome 26S subunit, ATPase 3)
- PSMC2 (proteasome 26S subunit, ATPase 2)
- PQBP1 (polyglutamine binding protein 1)
- EIF2S1 (eukaryotic translation initiation factor 2 subunit alpha)
- HENMT1 (HEN methyltransferase 1)
- NANOS2 (nanos C2HC-type zinc finger 2)
- PSMA4 (proteasome 20S subunit alpha 4)
- CNOT9 (CCR4-NOT transcription complex subunit 9)
- PSMA2 (proteasome 20S subunit alpha 2)
- PSMA6 (proteasome 20S subunit alpha 6)
- POLR2D (RNA polymerase II subunit D)
- STAU1 (staufen double-stranded RNA binding protein 1)
- UHMK1 (U2AF homology motif kinase 1)
- POLR2G (RNA polymerase II subunit G)
- G3BP1 (G3BP stress granule assembly factor 1)
- NOCT (nocturnin)
- PATL2 (PAT1 homolog 2)
- PAN3 (poly(A) specific ribonuclease subunit PAN3)
- KHSRP (KH-type splicing regulatory protein)
- XRN1 (5'-3' exoribonuclease 1)
- AGO1 (argonaute RISC component 1)
- AGO4 (argonaute RISC component 4)
- FMR1 (fragile X messenger ribonucleoprotein 1)

Set: cytoplasmic ribonucleoprotein granule
A ribonucleoprotein granule located in the cytoplasm. (Gene Ontology, GO_0036464)
